Set: CPSF1
Species: Homo sapiens
Database: Harmonizome dataset NURSA Protein-Protein Interactions
Description: cleavage and polyadenylation specific factor 1, 160kDa. Cleavage and polyadenylation specificity factor (CPSF) is a multisubunit complex that plays a central role in 3-prime processing of pre-mRNAs. CPSF recognizes the AAUAAA signal in the pre-mRNA and interacts with other proteins to facilitate both RNA cleavage and poly(A) synthesis. CPSF1 is the largest subunit of the CPSF complex (Murthy and Manley, 1995 [PubMed 7590244]).[supplied by OMIM, Mar 2008] (NCBI Entrez Gene Database, 29894)
Link: http://www.ncbi.nlm.nih.gov/gene/29894
Set type: interacting protein
Association: protein-protein associations by co-occurrence of proteins in complexes recovered using IP-MS
Measurement: protein complex by immuno-precipitation followed by mass spectrometry

Genes (6):
- CPSF3 (cleavage and polyadenylation specific factor 3)
- WDR33 (WD repeat domain 33)
- CPSF2 (cleavage and polyadenylation specific factor 2)
- CPSF4 (cleavage and polyadenylation specific factor 4)
- CSTF2T (cleavage stimulation factor subunit 2 tau variant)
- P4HA1 (prolyl 4-hydroxylase subunit alpha 1)
